# hsa-miR-4732-5p

Organism: Homo sapiens
Source: Harmonizome dataset TargetScan Predicted Nonconserved microRNA Targets
Set type: microRNA
Association: target gene-microRNA associations predicted using nonconserved miRNA seed sequences
Measurement: association by computational motif search

Genes (243):
TAF1A, B3GNT4, CCDC126, KLLN, EYA4, CDH5, SFMBT1, APOA5, CCDC73, CYBRD1, CCDC40, OSCAR, TMEM254, UGT2A3, ARSL, CCNY, FBXO45, SHISA4, GIT2, SH3BGRL, ZNF766, BBS9, ZNF251, CYP39A1, PSMC2,
OXGR1, KIRREL3, STK17A, WASL, TMEM237, IDO2, TMEM231, SLC47A2, PLEKHS1, AQP9, EDN3, FAF2, CTBP2, MMP2, ZNF561-AS1, SRPK2, THBS2, ACSBG1, GTF2I, ABHD14B, SLFN13, FCHO1, SRP72, PTX3, BPHL,
HMGCL, PUM2, LSM14A, NFS1, GLYCTK, WDR45B, ACP2, ZDHHC8, OPRD1, LYRM2, VSX2, RAVER2, REG4, LY86, IL20RB, WDR31, MOB1B, HDAC8, ANKRD6, EFR3A, LRRC34, CDKN1A, SLC10A4, SOX17, NUBPL,
GCOM1, TAF9B, F3, ELOVL1, EPCIP, ZNF701, LRTM2, MOB3C, ACTMAP, ZNF420, CRISPLD1, MCPH1, KLC2, SLC16A12, RIF1, POC5, PPFIA1, UTP15, PPCDC, LUC7L3, SHOC2, DDX19A, PRB3, APLNR, SEMA3D,
SLC25A40, CMAS, TOX4, RRP8, DPPA3, OCSTAMP, RET, DYNLT1, ABCB10, TACC1, LRRC2, RNF20, SOCS5, MAP1B, AKAP7, GBP5, MRPS18B, SF3A1, MEGF11, DVL3, KRT23, ALDH8A1, SPRY4, STMN1, GABRB3,
DSG3, WDR33, SNX11, SRSF9, ANP32A, FGFR1OP2, C6orf132, LLPH, SHROOM3, ANK1, UPRT, PIGG, SDCBP2, SLC18B1, TARS3, SVEP1, EIF2B2, TMT1B, SPOPL, FAM107B, STS, POM121L12, UBE2W, MYD88, SLC9B1,
GANC, C18orf63, TMBIM6, WASHC4, RBFA, RANBP17, EMCN, C9, JMY, TXNDC16, EBLN2, GPD1L, STEAP4, SLC24A2, NRAS, COLEC10, MEGF10, CXCL10, ENHO, RTL4, LAMA5, IRAK3, POP1, PACC1, RAPGEF2,
CC2D1B, SEMA4F, MAX, RALYL, GEMIN7, GSK3B, ACSL5, YWHAG, CDC42SE2, SP2, ETNK2, MSC, HEPH, NUAK1, LCORL, SUV39H1, TEC, EPOR, COA5, LINC02915, MROH9, CNGA3, KIF21A, RFPL2, H2AZ2,
RAB39B, CYP2J2, PIGA, FRMD4B, ERC2, C9orf40, LRRFIP1, PFN2, VEPH1, SMUG1, FCGBP, FAM13A, IP6K3, LSAMP, SCD5, CNTNAP2, LIN52, GRIN2C, CCR2, SEZ6L2, TULP4, HEMGN, PRSS23, PGAP3, FAM20A,
SLC2A14, MRAP2, AQP1, ST6GALNAC3, MYCL, UQCRQ, ABCC9, RILPL1, AP4S1, IL18BP, COPS2, PRR34, CAMSAP1, TNIP2, SHROOM4, TMEM129, CD6, AMMECR1

Link: http://www.targetscan.org/cgi-bin/targetscan/vert_70/targetscan.cgi?mirg=hsa-miR-4732-5p
